Organism: Homo sapiens
Source: Probes & Drugs

Targets (10):
- TSHR (thyroid stimulating hormone receptor): biochemical pActivity 6.2
- LEF: biochemical pActivity 4.8
- RORC (RAR related orphan receptor C): biochemical pActivity 5.0
- CYP3A4 (cytochrome P450 family 3 subfamily A member 4): biochemical pActivity 4.6
- ALDH1A1 (aldehyde dehydrogenase 1 family member A1): biochemical pActivity 4.85
- HSD17B10 (hydroxysteroid 17-beta dehydrogenase 10): biochemical pActivity 4.8
- HIF1A (hypoxia inducible factor 1 subunit alpha): biochemical pActivity 4.3
- MAPK1 (mitogen-activated protein kinase 1): biochemical pActivity 4.5
- ALOX12 (arachidonate 12-lipoxygenase, 12S type): biochemical pActivity 4.8
- ALOX15 (arachidonate 15-lipoxygenase): biochemical pActivity 5.5

Compound: Antioxidant 4020
